Organism: Canis lupus familiaris
Source: Gene Ontology annotations
Aspect: molecular function
Evidence codes: IBA biological aspect of ancestor; IEA electronic annotation

Genes annotated directly: enables, IBA; IEA (8):
- ENTPD7 (ectonucleoside triphosphate diphosphohydrolase 7)
- ENTPD2 (ectonucleoside triphosphate diphosphohydrolase 2)
- ENTPD3 (ectonucleoside triphosphate diphosphohydrolase 3)
- ENTPD1 (ectonucleoside triphosphate diphosphohydrolase 1)
- ENTPD8 (ectonucleoside triphosphate diphosphohydrolase 8)
- ENTPD4 (ectonucleoside triphosphate diphosphohydrolase 4)
- ENTPD5 (ectonucleoside triphosphate diphosphohydrolase 5 (inactive))
- ENTPD6 (ectonucleoside triphosphate diphosphohydrolase 6)

GO term: UDP phosphatase activity
Catalysis of the reaction: UDP + H2O = UMP + phosphate.
Identifier: GO:0045134
Synonyms: UDP phosphohydrolase activity; uridine-diphosphatase activity
Parent terms: is a nucleoside diphosphate phosphatase activity
